rest of cerebellum marginal layer
Mus musculus, Alliance of Genome Resources curated wild-type expression

Identifier: EMAPA:18561
Parent terms: part of rest of cerebellum
Aspect: anatomical structure

Genes expressed here (181):
- Nmral1: (TS23, RNA in situ) PMID:21267068
- Foxn2: (TS23, RNA in situ) PMID:21267068
- Scrn1: (TS23, RNA in situ) PMID:21267068
- Ung: (TS23, RNA in situ) PMID:21267068
- Lmnb1: (TS23, RNA in situ) PMID:21267068
- Oprl1: (TS23, RNA in situ) PMID:21267068
- Ctxn1 (cortexin 1): (TS23, RNA in situ) PMID:21267068
- B3galt2: (TS23, RNA in situ) PMID:21267068
- Synpr: (TS23, RNA in situ) PMID:21267068
- Pcsk6: (TS23, RNA in situ) PMID:21267068
- Brca1: (TS23, RNA in situ) PMID:21267068
- Smoc1: (TS23, RNA in situ) PMID:21267068
- Cntn1: (TS23, RNA in situ) PMID:21267068
- Cbfa2t2: (TS23, RNA in situ) PMID:21267068
- 2510009E07Rik: (TS23, RNA in situ) PMID:21267068
- Pola2 (polymerase (DNA directed), alpha 2): (TS23, RNA in situ) PMID:21267068
- Nefm: (TS23, RNA in situ) PMID:21267068
- Epha3: (TS23, RNA in situ) PMID:21267068
- C230057M02Rik: (TS23, RNA in situ) PMID:21267068
- Pou3f3: (TS23, RNA in situ) PMID:21267068
- Shb: (TS23, RNA in situ) PMID:21267068
- Mybbp1a: (TS23, RNA in situ) PMID:21267068
- Tgif2 (TGFB-induced factor homeobox 2): (TS23, RNA in situ) PMID:21267068
- Nav2: (TS23, RNA in situ) PMID:21267068
- Hes6: (TS23, RNA in situ) PMID:21267068
- Ezr: (TS23, RNA in situ) PMID:21267068
- Rasal2: (TS23, RNA in situ) PMID:21267068
- Kifc1: (TS23, RNA in situ) PMID:21267068
- Serinc5: (TS23, RNA in situ) PMID:21267068
- Fbxo5: (TS23, RNA in situ) PMID:21267068
- Zfp488: (TS23, RNA in situ) PMID:21267068
- Tonsl: (TS23, RNA in situ) PMID:21267068
- Snap91: (TS23, RNA in situ) PMID:21267068
- Rilpl1: (TS23, RNA in situ) PMID:21267068
- Gsta4: (TS23, RNA in situ) PMID:21267068
- Snx5 (sorting nexin 5): (TS23, RNA in situ) PMID:21267068
- Mybpc1: (TS23, RNA in situ) PMID:21267068
- Hsd11b2: (TS23, RNA in situ) PMID:21267068
- Arhgap11a: (TS23, RNA in situ) PMID:21267068
- 4931406H21Rik: (TS23, RNA in situ) PMID:21267068
- Rasgef1c (RasGEF domain family, member 1C): (TS23, RNA in situ) PMID:21267068
- Washc5: (TS23, RNA in situ) PMID:21267068
- Zic1 (zinc finger protein of the cerebellum 1): (TS23, RNA in situ) PMID:21267068
- Prune2: (TS23, RNA in situ) PMID:21267068
- Ackr3 (atypical chemokine receptor 3): (TS23, RNA in situ) PMID:21267068
- Ccser2: (TS23, RNA in situ) PMID:21267068
- Zfp219 (zinc finger protein 219): (TS23, RNA in situ) PMID:21267068
- Nutf2: (TS23, RNA in situ) PMID:21267068
- Meis1: (TS23, RNA in situ) PMID:21267068
- Neurod2: (TS23, RNA in situ) PMID:21267068
- Rad51: (TS23, RNA in situ) PMID:21267068
- Asic2: (TS23, RNA in situ) PMID:21267068
- Unc5c: (TS23, RNA in situ) PMID:21267068
- Pcsk9: (TS23, RNA in situ) PMID:21267068
- Barhl1: (TS23, RNA in situ) PMID:21267068
- Urod: (TS23, RNA in situ) PMID:21267068
- Mybl2 (Myb proto-oncogene like 2): (TS23, RNA in situ) PMID:21267068
- Gli2: (TS23, RNA in situ) PMID:21267068
- Plxnb2: (TS23, RNA in situ) PMID:21267068
- Psmg1: (TS23, RNA in situ) PMID:21267068
- Irx1: (TS23, RNA in situ) PMID:21267068
- Asf1a: (TS23, RNA in situ) PMID:21267068
- Asf1b: (TS23, RNA in situ) PMID:21267068
- Sema6d: (TS23, RNA in situ) PMID:21267068
- Hmgb2: (TS23, RNA in situ) PMID:21267068
- Mdga1: (TS23, RNA in situ) PMID:21267068
- Hmga1b: (TS23, RNA in situ) PMID:21267068
- Dcc: (TS23, RNA in situ) PMID:21267068
- Zgpat (zinc finger, CCCH-type with G patch domain): (TS23, RNA in situ) PMID:21267068
- Sdr42e1: (TS23, RNA in situ) PMID:21267068
- Rpa2: (TS23, RNA in situ) PMID:21267068
- Brip1: (TS23, RNA in situ) PMID:21267068
- Cdc45: (TS23, RNA in situ) PMID:21267068
- Pcdh20: (TS23, RNA in situ) PMID:21267068
- Nhlh1: (TS23, RNA in situ) PMID:21267068
- Paics: (TS23, RNA in situ) PMID:21267068
- Pbk: (TS23, RNA in situ) PMID:21267068
- Ivns1abp: (TS23, RNA in situ) PMID:21267068
- Rcc2: (TS23, RNA in situ) PMID:21267068
- Ago1: (TS23, RNA in situ) PMID:21267068
- Kif23: (TS23, RNA in situ) PMID:21267068
- Abcd2: (TS23, RNA in situ) PMID:21267068
- Tyms: (TS23, RNA in situ) PMID:21267068
- Hmga1: (TS23, RNA in situ) PMID:21267068
- Neurod1: (TS23, RNA in situ) PMID:21267068
- Pax6: (TS23, RNA in situ) PMID:21267068
- Neo1: (TS23, RNA in situ) PMID:21267068
- Btbd3: (TS23, RNA in situ) PMID:21267068
- Slc44a5: (TS23, RNA in situ) PMID:21267068
- Ier5l: (TS23, RNA in situ) PMID:21267068
- Slc36a1: (TS23, RNA in situ) PMID:21267068
- Cpap: (TS23, RNA in situ) PMID:21267068
- Lypd1: (TS23, RNA in situ) PMID:21267068
- Erbb4: (TS23, RNA in situ) PMID:21267068
- Man1c1: (TS23, RNA in situ) PMID:21267068
- Exo1: (TS23, RNA in situ) PMID:21267068
- Nrip3 (nuclear receptor interacting protein 3): (TS23, RNA in situ) PMID:21267068
- Mycn (Mycn proto-oncogene, bHLH transcription factor): (TS23, RNA in situ) PMID:21267068
- Supt16: (TS23, RNA in situ) PMID:21267068
- Mn1: (TS23, RNA in situ) PMID:21267068
- Pcca: (TS23, RNA in situ) PMID:21267068
- Fst: (TS23, RNA in situ) PMID:21267068
- Npc2: (TS23, RNA in situ) PMID:21267068
- Shf (Src homology 2 domain containing F): (TS23, RNA in situ) PMID:21267068
- Draxin: (TS23, RNA in situ) PMID:21267068
- Thsd7a: (TS23, RNA in situ) PMID:21267068
- Nasp (nuclear autoantigenic sperm protein (histone-binding)): (TS23, RNA in situ) PMID:21267068
- Dpyd: (TS23, RNA in situ) PMID:21267068
- Ext1 (exostosin glycosyltransferase 1): (TS23, RNA in situ) PMID:21267068
- Mycl: (TS23, RNA in situ) PMID:21267068
- Ly6e: (TS23, RNA in situ) PMID:21267068
- Cbln1os: (TS23, RNA in situ) PMID:21267068
- Pvalb: (TS23, RNA in situ) PMID:21267068
- Fat2: (TS23, RNA in situ) PMID:21267068
- Igsf21: (TS23, RNA in situ) PMID:21267068
- Cx3cl1: (TS23, RNA in situ) PMID:21267068
- H1f6: (TS23, RNA in situ) PMID:21267068
- Pcdhb9: (TS23, RNA in situ) PMID:21267068
- Prox1 (prospero homeobox 1): (TS23, RNA in situ) PMID:21267068
- Atp6v1b1: (TS23, RNA in situ) PMID:21267068
- Boc: (TS23, RNA in situ) PMID:21267068
- Epb41l4a: (TS23, RNA in situ) PMID:21267068
- Epcip: (TS23, RNA in situ) PMID:21267068
- Chaf1b: (TS23, RNA in situ) PMID:21267068
- Cbx1: (TS23, RNA in situ) PMID:21267068
- Prim2: (TS23, RNA in situ) PMID:21267068
- Cdhr1: (TS23, RNA in situ) PMID:21267068
- Kcnip1 (Kv channel-interacting protein 1): (TS23, RNA in situ) PMID:21267068
- Slc38a1: (TS23, RNA in situ) PMID:21267068
- Chd7: (TS23, RNA in situ) PMID:21267068
- Lzts1: (TS23, RNA in situ) PMID:21267068
- Fiz1: (TS23, RNA in situ) PMID:21267068
- Cdca7l: (TS23, RNA in situ) PMID:21267068
- Akna: (TS23, RNA in situ) PMID:21267068
- Pdgfc: (TS23, RNA in situ) PMID:21267068
- Rrm1: (TS23, RNA in situ) PMID:21267068
- Sema6a: (TS23, RNA in situ) PMID:21267068
- Prdx6: (TS23, RNA in situ) PMID:21267068
- Uncx: (TS23, RNA in situ) PMID:21267068
- Spdl1: (TS23, RNA in situ) PMID:21267068
- Dnajc6: (TS23, RNA in situ) PMID:21267068
- Gpm6b: (TS23, RNA in situ) PMID:21267068
- Itch: (TS23, RNA in situ) PMID:21267068
- Abtb3: (TS23, RNA in situ) PMID:21267068
- Tfdp2: (TS23, RNA in situ) PMID:21267068
- Chrna3: (TS23, RNA in situ) PMID:21267068
- Ect2: (TS23, RNA in situ) PMID:21267068
- Mxd3: (TS23, RNA in situ) PMID:21267068
- Dll1: (TS23, RNA in situ) PMID:21267068
- Ackr4: (TS23, RNA in situ) PMID:21267068
- Dhx9: (TS23, RNA in situ) PMID:21267068
- Tmem178: (TS23, RNA in situ) PMID:21267068
- Psrc1: (TS23, RNA in situ) PMID:21267068
- Slc17a6: (TS23, RNA in situ) PMID:21267068
- Bub1b: (TS23, RNA in situ) PMID:21267068
- Nrn1: (TS23, RNA in situ) PMID:21267068
- Qpct: (TS23, RNA in situ) PMID:21267068
- Atp1b1 (ATPase, Na+/K+ transporting, beta 1 polypeptide): (TS23, RNA in situ) PMID:21267068
- Vldlr: (TS23, RNA in situ) PMID:21267068
- Cand2: (TS23, RNA in situ) PMID:21267068
- Smc2: (TS23, RNA in situ) PMID:21267068
- Col15a1: (TS23, RNA in situ) PMID:21267068
- Snw1 (SNW domain containing 1): (TS23, RNA in situ) PMID:21267068
- Dusp5: (TS23, RNA in situ) PMID:21267068
- Tmem132c (transmembrane protein 132C): (TS23, RNA in situ) PMID:21267068
- Rhob: (TS23, RNA in situ) PMID:21267068
- Ephb2: (TS23, RNA in situ) PMID:21267068
- Gabrd: (TS23, RNA in situ) PMID:21267068
- Sp5 (trans-acting transcription factor 5): (TS23, RNA in situ) PMID:21267068
- Cd47: (TS23, RNA in situ) PMID:21267068
- Rdh5: (TS23, RNA in situ) PMID:21267068
- Dach2: (TS23, RNA in situ) PMID:21267068
- Gm5648: (TS23, RNA in situ) PMID:21267068
- Tafa5: (TS23, RNA in situ) PMID:21267068
- Sipa1l2 (signal-induced proliferation-associated 1 like 2): (TS23, RNA in situ) PMID:21267068
- Uhrf1: (TS23, RNA in situ) PMID:21267068
- Mrps27: (TS23, RNA in situ) PMID:21267068
- H1f5: (TS23, RNA in situ) PMID:21267068
- Cadps2: (TS23, RNA in situ) PMID:21267068
- Cdca3: (TS23, RNA in situ) PMID:21267068
- Mpdz (multiple PDZ domain crumbs cell polarity complex component): (TS23, RNA in situ) PMID:21267068
